GO term: GTP cyclohydrolase I regulator activity
Species: Homo sapiens
Database: Gene Ontology annotations
Description: Binds to and modulates the activity of GTP cyclohydrolase I. GTP cyclohydrolase I activity catalyzes the reaction: GTP + 2 H2O = formate + 2-amino-4-hydroxy-6-(erythro-1,2,3-trihydroxypropyl)-dihydropteridine triphosphate.
Identifier: GO:0060308
Parent terms: is a enzyme regulator activity
Aspect: molecular function
Evidence codes: IBA biological aspect of ancestor

Genes annotated directly (1):
- GCHFR (GTP cyclohydrolase I feedback regulator): enables, IBA
